Gene list: abnormal synaptic plasticity
Species: Mus musculus (genes given as human orthologs)
Database: Harmonizome dataset MPO Gene-Phenotype Associations
Description: anomaly in the ability of a synapse to change its strength as a result of successive activations (Mammalian Phenotype Ontology, MP_0004859)
Link: http://www.informatics.jax.org/searches/Phat.cgi?id=MP:0004859
Set type: phenotype
Association: gene-phenotype associations from phenotyping studies of knockout mice
Measurement: association by various assays depending on phenotype

Genes (44):
- BTBD9 (BTB domain containing 9)
- DRD1 (dopamine receptor D1)
- DPYSL4 (dihydropyrimidinase like 4)
- CLIP2 (CAP-Gly domain containing linker protein 2)
- SYNGR1 (synaptogyrin 1)
- UCHL1 (ubiquitin C-terminal hydrolase L1)
- TNC (tenascin C)
- NLGN3 (neuroligin 3)
- GABBR2 (gamma-aminobutyric acid type B receptor subunit 2)
- CAMK2A (calcium/calmodulin dependent protein kinase II alpha)
- PIP5K1C (phosphatidylinositol-4-phosphate 5-kinase type 1 gamma)
- NTRK2 (neurotrophic receptor tyrosine kinase 2)
- CLCN3 (Cl-/H+ antiporter 3)
- GRIA2 (glutamate ionotropic receptor AMPA type subunit 2)
- ADD2 (adducin 2)
- GRN (granulin precursor)
- KIF17 (kinesin family member 17)
- PLAT (plasminogen activator, tissue type)
- PCP4 (Purkinje cell protein 4)
- CNR1 (cannabinoid receptor 1)
- SYNGAP1 (synaptic Ras GTPase activating protein 1)
- RIMS1 (regulating synaptic membrane exocytosis 1)
- VLDLR (very low density lipoprotein receptor)
- KSR1 (kinase suppressor of ras 1)
- SHANK3 (SH3 and multiple ankyrin repeat domains 3)
- MAP6 (microtubule associated protein 6)
- DLG4 (discs large MAGUK scaffold protein 4)
- SLC8A2 (solute carrier family 8 member A2)
- NRGN (neurogranin)
- BDNF (brain derived neurotrophic factor)
- NRP2 (neuropilin 2)
- GRIA1 (glutamate ionotropic receptor AMPA type subunit 1)
- USP14 (ubiquitin specific peptidase 14)
- GRIN2B (glutamate ionotropic receptor NMDA type subunit 2B)
- ESR2 (estrogen receptor 2)
- RGS14 (regulator of G protein signaling 14)
- ARHGEF9 (Cdc42 guanine nucleotide exchange factor 9)
- CAMK2B (calcium/calmodulin dependent protein kinase II beta)
- FOXP2 (forkhead box P2)
- EHMT1 (euchromatic histone lysine methyltransferase 1)
- STX1A (syntaxin 1A)
- RASGRF1 (Ras protein specific guanine nucleotide releasing factor 1)
- PICK1 (protein interacting with PRKCA 1)
- ADCY1 (adenylate cyclase 1)
